Organism: Candida parapsilosis CDC317
Source: Gene Ontology annotations
Aspect: biological process
Evidence codes: IEA electronic annotation

Genes annotated directly: acts upstream of or within, IEA (5):
- APE2 (metallo-aminopeptidase)
- CPAR2_303960 (E2 ubiquitin-conjugating protein)
- LKH1 (bifunctional aminopeptidase/epoxide hydrolase)
- RSP5 (NEDD4 family E3 ubiquitin-protein ligase)
- VPS27 (ESCRT-0 subunit protein)

GO term: cytoplasm to vacuole targeting by the NVT pathway
A pathway targeting soluble cytosolic proteins to the vacuole lumen. It uses a selective autophagy receptor protein Nbr1, which is an ortholog of mammalian NBR1, and is remotely related to S. cerevisiae Cvt pathway receptor protein Atg19. Similar to the Cvt pathway, the cargos transported by this pathway are hydrolases, which presumably contribute to the hydrolytic activities in the vacuole lumen. Different from the Cvt pathway, this pathway does not require the macroautophagy machinery, but instead relies on the ESCRT machinery for cargo sequestration. This pathway is observed in the fission yeast S. pombe.
Identifier: GO:0120113
Synonyms: protein localization by the Nbr1-mediated vacuolar targeting pathway
Parent terms: is a protein targeting to vacuole
